# AT3G58630 binding targets

Organism: Arabidopsis thaliana
Source: Plant Cistrome DAP-seq (O'Malley et al. 2016)
Assay: DAP-seq on PCR-amplified, unmethylated leaf genomic DNA
Peaks: 571
Target rule: peak summit from 1,000 bp upstream to 200 bp downstream of the gene start

Genes with a peak near their start (238):
AtSPO22 AT3G61260 TED7 AT4G16695 AMK2 AT2G33490 EMB2816 bHLH39 AT4G15640 AT5G55050 AT5G44230 IAA5 ORG1 AT1G67035 AT4G25330 PGM LPA66 AT3G01400 AT1G01305 AT2G39518 AT2G01010 AT1G15590 AT3G12502 AT3G28330 HSFB2A
AT3G24518 AT3G43583 AT1G58050 XYLT AT5G65685 AT1G77420 AT3G29330 AT4G29790 UTR1 AT1G67340 AT5G03285 AT3G22970 AT1G10095 AT5G10340 AT4G21780 AT3G44950 AT2G22650 AT2G01023 AT2G35945 GulLO1 AT5G21125 AT3G29644 VIT1 AT1G08870 RIC3
AT2G38690 AT2G08986 AT3G11470 AT3G25855 AT5G45745 AT2G22340 AT2G19130 BZIP25 AT4G01240 AT3G41979 VMA10 AT2G38695 AT1G19140 ATPUP13 SECE1 PD1 AT1G08890 AT4G23330 ISPF AT2G24310 MLS AT2G42240 HBP5 GCP1 AT4G28060
AT5G13760 AT1G77770 SPHK1 MKS1 AT2G42230 AT1G76630 AT4G03115 Lhca6 AT3G19690 AT1G13550 AT5G60700 TOP3A AT1G32290 AT1G56540 AT2G26120 PLL3 DMR6 WEE1 AT3G62000 AT1G14670 AT3G56200 AT5G02220 AT5G41860 AT4G03120 ECI1
ROT3 AT5G19030 AT4G16748 AT5G53440 AT3G29690 ACS10 AGP22 AT3G47830 HSD6 AT4G11870 AT3G49744 AT2G38480 AT1G18910 AT5G50900 AT2G15710 DEAR3 TIC21 FAS2 AT4G28070 TRXF1 WRKY29 AT5G02890 AT2G33175 AT5G27750 TRXF2
AT3G03000 TRM21 RIBA2 IKU2 AT1G02965 GH9C2 AT5G54560 AT4G17486 MAK10 AT2G27480 MES16 AT3G45050 NAC070 AT4G18422 FBH3 NS1 IDD1 NF-YB11 AT2G42920 AT4G19970 AT2G01020 CRK24 AT5G54300 OPT4 COP13
ELF4-L4 FCLY AT2G22660 AT3G11110 4CL1 IDH-V PHS1 TT8 AT1G63980 AT1G13480 AT1G05805 CYSB AT4G21770 SIR AT4G34950 AT4G39345 SUVH2 AT2G45260 AT2G42150 AT1G32420 AT2G16586 AT1G01310 AT3G19870 AT5G09800 ZIP2
AT1G73970 AT2G01021 AT1G23780 AT5G07950 AT1G80290 AT1G23030 AT1G49475 AT4G33910 MBD6 AT1G29660 AT3G29633 AT5G55350 AT2G07687 AT1G17450 AT1G77890 AT5G37840 AT2G24592 AT3G60897 AT3G45040 AT1G59910 CPI1 AT5G26180 AT5G59830 DHDPS1 AT3G25610
SPP AT2G18740 AT1G24095 XT2 4CL2 RABA1c AT1G53935 AT3G54625 AT1G10400 AT4G03030 AT1G03760 PP2A AT5G38460 AGL99 AT4G25386 AT5G45740 MAP70-2 AT1G14600 AT1G51040 AT5G07960 AT1G27690 SDHAF2 FC1 AT3G22968 LTA2
PLL2 AT1G47670 AT1G13470 AT3G09320 AT1G67780 AT3G49668 AT3G49350 AT5G57070 AT4G19270 AT2G42780 AT2G27130 AT4G15650 AT3G02740

Family: Trihelix
Product: sequence-specific DNA binding transcription factor
GEO sample: GSM1925670
